Organism: Homo sapiens
Source: Enrichr library Jensen COMPARTMENTS
Set type: proteins located in a subcellular compartment
Resource: http://compartments.jensenlab.org/

Genes (28):
- FMR1 (fragile X messenger ribonucleoprotein 1)
- DLG4 (discs large MAGUK scaffold protein 4)
- ARHGAP1 (Rho GTPase activating protein 1)
- XPOT (exportin for tRNA)
- EEF1A1 (eukaryotic translation elongation factor 1 alpha 1)
- RANBP1 (RAN binding protein 1)
- PCDH10 (protocadherin 10)
- EEF1G (eukaryotic translation elongation factor 1 gamma)
- CALB2 (calbindin 2)
- SERPINB5 (serpin family B member 5)
- PRDX6 (peroxiredoxin 6)
- SMG1 (SMG1 nonsense mediated mRNA decay associated PI3K related kinase)
- EEF1E1 (eukaryotic translation elongation factor 1 epsilon 1)
- EEF1A2 (eukaryotic translation elongation factor 1 alpha 2)
- RPL6 (ribosomal protein L6)
- TPM3 (tropomyosin 3)
- BACE1 (beta-secretase 1)
- TSPY1 (testis specific protein Y-linked 1)
- SERPINB10 (serpin family B member 10)
- TPM1 (tropomyosin 1)
- EEF1B2 (eukaryotic translation elongation factor 1 beta 2)
- CORO1A (coronin 1A)
- POLR2F (RNA polymerase II, I and III subunit F)
- TSPY10 (testis specific protein Y-linked 10)
- OAT (ornithine aminotransferase)
- FTL (ferritin light chain)
- GSPT1 (G1 to S phase transition 1)
- ADNP (activity dependent neuroprotector homeobox)

Set: Eukaryotic translation elongation factor 1 complex
